Organism: Homo sapiens
Source: DSigDB
Evidence: Therapeutic Target Database

Inhibitor (4):
CCNB1 CDK1 CDK5 GSK3B

Compound: 1-Azakenpaullone
